Abnormal Hippocampal Commissure Morphology MP:0008221
Mus musculus, Enrichr library MGI Mammalian Phenotype Level 4 2024

Set type: genes associated with a phenotype
Resource: http://www.informatics.jax.org/

Genes (10):
- Enah (ENAH actin regulator)
- Fgf2 (fibroblast growth factor 2)
- Marcks (myristoylated alanine rich protein kinase C substrate)
- Ndst1 (N-deacetylase/N-sulfotransferase (heparan glucosaminyl) 1)
- Nfia (nuclear factor I/A)
- Nfix (nuclear factor I/X)
- Nr2f1 (nuclear receptor subfamily 2, group F, member 1)
- Robo1 (roundabout guidance receptor 1)
- Sox3 (SRY (sex determining region Y)-box 3)
- Zfp423 (zinc finger protein 423)
